Organism: Sus scrofa
Source: Gene Ontology annotations
Aspect: biological process
Evidence codes: IEA electronic annotation

Genes annotated directly: involved in, IEA (7):
- TMPRSS4 (transmembrane serine protease 4)
- TMPRSS2 (transmembrane serine protease 2)
- P4HB (prolyl 4-hydroxylase subunit beta)
- TRIM11 (tripartite motif containing 11)
- FURIN (furin, paired basic amino acid cleaving enzyme)
- TRIM17 (tripartite motif containing 17)
- SMPD1 (sphingomyelin phosphodiesterase 1)

GO term: positive regulation of viral entry into host cell
Any process that activates or increases the frequency, rate or extent of the introduction of viral entry into the host cell.
Identifier: GO:0046598
Synonyms: positive regulation of viral penetration into host cell
Parent terms: is a regulation of viral entry into host cell; is a positive regulation by symbiont of entry into host; is a positive regulation of viral life cycle
Regulates: positively regulates symbiont entry into host cell
